Organism: Homo sapiens
Source: Harmonizome dataset DISEASES Text-mining Gene-Disease Association Evidence Scores
Set type: disease
Association: gene-disease associations from automated text-mining of biomedical literature
Measurement: association by text-mining

Genes (10):
XAF1 THY1 PNP CD79A CD7 CD4 ADA B3GAT1 FOXP3 HLA-A

Gene set: thymic dysplasia
